GO term: brahma complex
Species: Danio rerio
Database: Gene Ontology annotations
Description: A SWI/SNF-type complex that contains 8 to 14 proteins, including both conserved (core) and nonconserved components; contains the ATPase product of the Drosophila brm (brahma) or mammalian SMARCA2/BAF190B/BRM gene, or an ortholog thereof.
Identifier: GO:0035060
Synonyms: BRM complex
Parent terms: is a SWI/SNF superfamily-type complex
Aspect: cellular component
Evidence codes: IBA biological aspect of ancestor; IEA electronic annotation

Genes annotated directly (5):
- arid1aa (AT-rich interaction domain 1Aa): part of, IEA
- arid1ab (AT-rich interaction domain 1Ab): part of, IEA
- arid1b (AT-rich interaction domain 1B): part of, IEA
- arid2 (AT-rich interaction domain 2): part of, IBA
- smarcb1a (SWI/SNF related BAF chromatin remodeling complex subunit B1a): part of, IBA
